Organism: Homo sapiens
Source: Enrichr library Rummagene signatures
Set type: gene sets mined from supplementary tables of open-access papers
Resource: https://rummagene.com/

Labelled down (413):
ABCD3 ACLY ACSM3 ACTL6A ACTR10 ACTR6 ADH5 ADK AICDA AKAP12 AKR1B1 AKR1C1 AKR1C2 AKR1C3 AKR1C4 ANKRD1 ANKRD37 ANXA1 ANXA3 AP1S2 AP3B1 APOBEC3B APOBEC3D APOBEC3F APOBEC3G
APOBEC3H ARRDC3 ASCC3 ATP5F1C ATP6V1A ATP8A1 AXL BCAP29 BTF3L4 BZW1 C1D C1GALT1C1 CAND1 CAPZA1 CAPZA2 CARD6 CCBE1 CCDC126 CCNC CCT2 CCT4 CCT5 CCT6A CD109 CDK1
CENPK CENPQ CEP20 CETN3 CFAP300 CFH CGRRF1 CHAC2 CHMP5 CIAO2A CIP2A CISD2 CKAP5 CKS2 CLDND2 CLK1 CLTC COG5 COMMD10 COMMD8 COPA COPB1 COPB2 COPS4 COX16
COX7A2L CRBN CSE1L CTNNA1 DCAF13 DCUN1D1 DDX1 DDX60 DHX15 DHX9 DNAJB9 DNAJC28 DNAJC8 DSC3 DSG2 DSG3 DYNC2LI1 EAF2 EFCAB7 EIF3E EIF3M EML5 ENPP5 ENY2 EPRS1
ERGIC2 ESD ETFRF1 EXOC6 FAM47E FAM47E-STBD1 FFAR4 FKBP3 FPGT FRRS1 FSIP1 FSIP2 G3BP1 GAL3ST4 GALNT15 GART GBP1 GBP2 GBP3 GEMIN5 GFM1 GIN1 GLMN GLRB GNPDA2
GPN1 GRAMD1C GSKIP GTF2H2 GTF2H2C GTF2H2C_2 GTF3C3 H4C1 H4C11 H4C12 H4C13 H4C14 H4C15 H4C16 H4C2 H4C3 H4C4 H4C5 H4C6 H4C8 H4C9 HADHA HAT1 HEATR1 HLTF
HMGCR HSD17B4 HSF2 HSP90B1 HSP90B2P HSPA13 HSPA8 HSPBAP1 HSPH1 IARS1 IDE IFI44L IFIT1 IFIT1B IFNGR1 IMMT IMPA1 INTS12 INTS8 IPO11 IPO5 ITGA2 ITGAX ITGB1 KANK4
KLHL30 KLRC2 KLRC4 KYAT3 LAMP2 LARP7 LILRA1 LILRA2 LILRA3 LILRA4 LILRA6 LILRB1 LILRB2 LILRB5 LIN9 LIPA LMBRD1 LRPPRC LRRC40 LRRC49 LTN1 MAD2L1 MATR3 MBIP MCEE
MCPH1 MDH1 MED21 MED23 METTL2A METTL2B MITD1 MIX23 MLF1 MMADHC MMP1 MNAT1 MND1 MOB4 MORC3 MPL MRPL1 MRPL13 MRPL3 MRPL32 MRPL47 MRPL50 MRPS23 MSH2 MSMO1
MTBP MTERF3 MTHFD1 MTHFD2 MTREX MYNN NAE1 NAT1 NAT2 NBN NCOA4 NDUFB5 NDUFS1 NIFK NLRP3 NMD3 NOC3L NOL10 NOL11 NOMO1 NOMO2 NOMO3 NPEPPS NPHP1 NRAS
NRIP3 NSF NSMCE2 NUDCD1 NUDT12 NUDT13 NUP107 NUP133 NUP205 NUP54 OAT OGT OMA1 ORC3 ORC5 OSER1 OSTC OXSM P4HA1 PALM2AKAP2 PCDHB10 PCDHB9 PCDHGA10 PDIA3 PEX2
PFDN4 PFDN5 PGK1 PHF5A PIK3C2G PNN PNPT1 POLE2 POLK POLR2B POPDC1 PPA2 PRKDC PSMA2 PSMA3 PSMA4 PSMA6 PSMC6 PSMD1 PTPRF RAD21 RAD51AP1 RAP1GDS1 RARS1 RARS2
RIGI RMP64 RNFT1 RNPC3 RPL22L1 RPL26 RPL26L1 RPL34 RPL7 RPL9 RSL24D1 RWDD3 SCARF1 SEL1L SELENOF SELENOP SERINC1 SF3B1 SGO2 SHROOM1 SINHCAF SLC16A4 SLC35A1 SLC4A7 SLFN11
SLFN13 SLITRK4 SMARCA1 SMC3 SNRPE SNX14 SPA17 SPEF2 SPTLC1 SRP72 SRR STAM2 STARD3NL STEAP1 STEAP1B STXBP3 SUCLA2 SUGCT SUPT16H TFRC TGDS THAP1 TM9SF2 TMEM126A TMEM161B
TMEM183A TMEM183BP TMEM267 TMEM67 TMEM87A TMX1 TNIP3 TNPO1 TOP2A TRAM1 TRAPPC13 TRMT10A TRMT10C TRMT11 TTC33 TTC8 TTK TWF1 TXN TXNDC9 UBA2 UBA3 UBE2B UBE2W UFL1
ULBP1 ULBP2 ULBP3 USP15 VBP1 VIRMA VMP1 VPS35 VPS45 VTA1 WASHC4 WDHD1 WDR11 WDR19 WDR36 WDR75 WDR93 XRCC4 XRCC5 XRN2 YIPF5 YWHAE ZCCHC10 ZDHHC13 ZFAND1
ZFR ZFYVE16 ZNF117 ZNF490 ZNF595 ZNF708 ZNF716 ZNF718 ZNF726 ZNF728 ZNF732 ZNF90 ZSCAN12

Gene list: PMC4654819-12864 2015 2179 MOESM3 ESM.xlsx-add file3a-RefSeq Down
Study: PMC4654819
